mitotic spindle organization
Homo sapiens, Harmonizome dataset GO Biological Process Annotations 2025

A process that is carried out at the cellular level which results in the assembly, arrangement of constituent parts, or disassembly of the microtubule spindle during a mitotic cell cycle. (Gene Ontology, GO_0007052)

Link: http://amigo.geneontology.org/amigo/term/GO:0007052
Set type: biological process
Association: gene-biological process associations from curated gene annotations
Measurement: association by literature curation

Genes (91):
- AAAS (aladin WD repeat nucleoporin)
- ABRAXAS1 (abraxas 1, BRCA1 A complex subunit)
- ABRAXAS2 (abraxas 2, BRISC complex subunit)
- AFG2B (AAA ATPase AFG2B)
- ARHGEF10 (Rho guanine nucleotide exchange factor 10)
- AURKA (aurora kinase A)
- AURKB (aurora kinase B)
- AURKC (aurora kinase C)
- BCCIP (BRCA2 and CDKN1A interacting protein)
- BIRC5 (baculoviral IAP repeat containing 5)
- CCDC61 (coiled-coil domain containing 61)
- CCDC66 (coiled-coil domain containing 66)
- CCNB1 (cyclin B1)
- CDCA8 (cell division cycle associated 8)
- CENPE (centromere protein E)
- CENPH (centromere protein H)
- CEP126 (centrosomal protein 126)
- CEP192 (centrosomal protein 192)
- CHEK2 (checkpoint kinase 2)
- CKAP5 (cytoskeleton associated protein 5)
- CLASP1 (cytoplasmic linker associated protein 1)
- CLASP2 (cytoplasmic linker associated protein 2)
- DCTN2 (dynactin subunit 2)
- DCTN6 (dynactin subunit 6)
- DLGAP5 (DLG associated protein 5)
- DYNC1H1 (dynein cytoplasmic 1 heavy chain 1)
- EFHC1 (EF-hand domain containing 1)
- EML1 (EMAP like 1)
- FAM110A (family with sequence similarity 110 member A)
- FLNA (filamin A)
- GOLGA2 (golgin A2)
- GPSM2 (G protein signaling modulator 2)
- ILK (integrin linked kinase)
- INCENP (inner centromere protein)
- INTS13 (integrator complex subunit 13)
- KIF11 (kinesin family member 11)
- KIF15 (kinesin family member 15)
- KIF23 (kinesin family member 23)
- KIF2A (kinesin family member 2A)
- KIF3B (kinesin family member 3B)
- KIF4A (kinesin family member 4A)
- KIF4B (kinesin family member 4B)
- KIFC1 (kinesin family member C1)
- KPNB1 (karyopherin subunit beta 1)
- LSM14A (LSM14A mRNA processing body assembly factor)
- MAP1S (microtubule associated protein 1S)
- MAP4 (microtubule associated protein 4)
- MAP9 (microtubule associated protein 9)
- MISP (mitotic spindle positioning)
- MZT1 (mitotic spindle organizing protein 1)
- NDC80 (NDC80 kinetochore complex component)
- NEK6 (NIMA related kinase 6)
- NUDC (nuclear distribution C, dynein complex regulator)
- NUF2 (NUF2 component of NDC80 kinetochore complex)
- OFD1 (OFD1 centriole and centriolar satellite protein)
- PCNT (pericentrin)
- PIBF1 (progesterone immunomodulatory binding factor 1)
- PLK1 (polo like kinase 1)
- PLK2 (polo like kinase 2)
- PLK3 (polo like kinase 3)
- PLK5 (polo like kinase 5 (inactive))
- PMEPA1 (prostate transmembrane protein, androgen induced 1)
- PRC1 (protein regulator of cytokinesis 1)
- PTPRA (protein tyrosine phosphatase receptor type A)
- RAB11A (RAB11A, member RAS oncogene family)
- RAN (RAN, member RAS oncogene family)
- RANGRF (RAN guanine nucleotide release factor)
- RCC1 (regulator of chromosome condensation 1)
- RHOA (ras homolog family member A)
- RMDN1 (regulator of microtubule dynamics 1)
- SBDS (SBDS ribosome maturation factor)
- SMC1A (structural maintenance of chromosomes 1A)
- SMC3 (structural maintenance of chromosomes 3)
- SPAST (spastin)
- SPC25 (SPC25 component of NDC80 kinetochore complex)
- SPICE1 (spindle and centriole associated protein 1)
- STAG2 (STAG2 cohesin complex component)
- STIL (STIL centriolar assembly protein)
- STMN1 (stathmin 1)
- SUN2 (Sad1 and UNC84 domain containing 2)
- TBCE (tubulin folding cofactor E)
- TNKS (tankyrase)
- TPX2 (TPX2 microtubule nucleation factor)
- TTK (TTK protein kinase)
- TUBG1 (tubulin gamma 1)
- TUBG2 (tubulin gamma 2)
- UHRF1 (ubiquitin like with PHD and ring finger domains 1)
- VCP (valosin containing protein)
- WDR62 (WD repeat domain 62)
- WRAP73 (WD repeat containing, antisense to TP73)
- ZNF207 (zinc finger protein 207)
